Mouse 189 L4/5 IT CTX
Mus musculus, Enrichr library Allen Brain Atlas 10x scRNA 2021

Set type: marker genes of a cell type
Resource: https://portal.brain-map.org/

Up-regulated or higher (9):
- AY036118 (cDNA sequence AY036118)
- Ddrgk1 (DDRGK domain containing 1)
- Extl3 (exostosin-like glycosyltransferase 3)
- Fmnl1 (formin-like 1)
- Gm21454 (predicted gene, 21454)
- Kcnh5 (potassium voltage-gated channel, subfamily H (eag-related), member 5)
- Osbp2 (oxysterol binding protein 2)
- Pdp1 (pyruvate dehydrogenase phosphatase catalytic subunit 1)
- Rn18s-rs5 (18s RNA, related sequence 5)

Down-regulated or lower (13):
- Pak3 (p21 (RAC1) activated kinase 3)
- Peg3 (paternally expressed 3)
- Gap43 (growth associated protein 43)
- Pnma8b (PNMA family member 8B)
- Gng2 (guanine nucleotide binding protein (G protein), gamma 2)
- Ntrk3 (neurotrophic tyrosine kinase, receptor, type 3)
- Zeb2 (zinc finger E-box binding homeobox 2)
- Chl1 (cell adhesion molecule L1-like)
- Srgap2 (SLIT-ROBO Rho GTPase activating protein 2)
- Enah (ENAH actin regulator)
- Araf (Araf proto-oncogene, serine/threonine kinase)
- Dlc1 (deleted in liver cancer 1)
- Nav1 (neuron navigator 1)
